Organism: Xenopus laevis
Source: Alliance of Genome Resources disease annotations
Evidence codes: IEA electronic annotation

Associated genes (2):
- htr2a.L (5-hydroxytryptamine (serotonin) receptor 2A, G protein-coupled L homeolog): implicated via orthology, IEA based on HTR2A (Hsa)
- htr2a.S (5-hydroxytryptamine (serotonin) receptor 2A, G protein-coupled S homeolog): implicated via orthology, IEA based on HTR2A (Hsa)

Disease: bruxism
A sleep disorder that involves involuntarily grinding or clenching of the teeth while sleeping.
Identifier: DOID:2846
Synonyms: bruxism - teeth grinding; teeth grinding; teeth grinding disorder; teeth grinding disorders
Parent terms: is a tooth disease; is a sleep disorder
